Organism: Homo sapiens
Source: miEAA, NPInter mature

microRNAs (4):
hsa-miR-3184-3p, hsa-miR-423-5p, hsa-miR-491-3p, hsa-miR-613

microRNA set: NONHSAG034250
